Gene list: sulfur compound transport (GO:0072348)
Species: Danio rerio
Database: FishEnrichr library GO Biological Process 2018
Set type: genes annotated to a Gene Ontology biological process

Genes (14):
si:ch1073-100f3, slc13a1, slc19a2, slc19a3b, slc25a10b, slc25a14, slc25a19, slc26a5, slc35f3a, slc35f3b, slc5a6a, slc5a6b, slc6a6a, slc6a6b
